Organism: Mus musculus
Source: MSigDB 2026.2.Mm, GO biological process

Members (47):
Ager, Aida, Arhgef5, Axin1, Dnaja1, Dtnbp1, Dusp10, Fcer1a, Fgd2, Fgd4, Fzd4, Fzd5, Fzd8, Hipk3, Ighe, Il1b, Il1rn, Magi3, Map3k1, Map3k10, Map3k11, Map3k4, Map3k5, Map3k7, Map4k2,
Mapk8ip1, Mapk8ip3, Nppa, Pdcd4, Ptk2b, Ptpn22, Ror2, Sash1, Sfrp1, Sfrp2, Sfrp5, Syk, Taok3, Tiam1, Tirap, Tlr6, Tnf, Traf2, Trp73, Vangl2, Wnt5a, Zeb2

Gene list: GOBP_REGULATION_OF_JUN_KINASE_ACTIVITY
regulation of JUN kinase activity
Exact source: GO:0043506
